# lissencephaly 7 with cerebellar hypoplasia

Organism: Drosophila melanogaster
Source: Alliance of Genome Resources disease annotations
Evidence codes: IEA electronic annotation

A lissencephaly characterized by lack of psychomotor development, facial dysmorphism, arthrogryposis, and early-onset intractable seizures resulting in death in infancy that has material basis in homozygous or compound heterozygous mutation in the CDK5 gene on chromosome 7q36.1.

Associated genes (2):
- Eip63E (Ecdysone-induced protein 63E): implicated via orthology, IEA based on PHO85 (Sce)
- Cdk5 (Cyclin-dependent kinase 5): implicated via orthology, IEA based on CDK5 (Hsa), PHO85 (Sce)

Identifier: DOID:0112231
Synonyms: CDK5-RELATED CONDITION; LIS7
Parent terms: is a lissencephaly; is a autosomal recessive disease; is a cerebellar hypoplasia
